abnormal termination of RNA polymerase II transcription at rDNA
Schizosaccharomyces pombe, PomBase single-locus phenotype annotations

A cellular process phenotype observed in the vegetative growth phase of the life cycle in which the termination of transcription by RNA polymerase II at sites in ribosomal DNA (rDNA) is abnormal.

Identifier: FYPO:0004812
Synonyms: abnormal RNA polymerase II transcription termination at rDNA; abnormal termination of RNA polymerase II transcription at rDNA during vegetative growth
Parent terms: is a abnormal termination of RNA polymerase II transcription

Genes whose perturbation gives this phenotype (1):
- dcr1 (dicer): dcr1delta (deletion, Chromatin immunoprecipitation experiment) PMID:25417108
